ZC3H11A (zinc finger CCCH-type containing 11A)
Homo sapiens, GTRD 20.06

Method: at least one ChIP-seq meta-cluster of the factor in the promoter, -1000 to +100 bp from the transcription start site

Bound genes (1105):
AAR2, ABCA17P, ABCA3, ABHD12, ABITRAM, ABLIM3, AC005086.2, AC005393.1, AC005523.1, AC008572.1, AC009034.1, AC009133.4, AC010761.5, AC012313.9, AC017104.3, AC027237.4, AC067930.1, AC073314.1, AC078852.2, AC092117.1, AC100835.1, AC103925.1, AC106872.9, AC114956.3, AC118553.1,
AC127002.2, AC135050.5, AC135457.1, AC138904.3, AC233992.3, AC245014.3, AC245187.1, AC254629.1, ACACA, ACER3, ACOT13, ACOX3, ACP2, ACSF3, ADA, ADAP2, ADARB1, ADAT2, ADGRL1-AS1, ADNP, ADRM1, AGK, AGK-DT, AGMAT, AIG1,
AKAP9, AL008636.1, AL022334.2, AL031665.2, AL118558.3, AL137856.1, AL353708.3, AL358933.1, AL359081.1, AL365295.1, ALDOA, ALKBH4, AMBRA1, ANAPC5, ANGEL1, ANTKMT, AP000547.3, AP003171.1, AP1S3, AP2M1, AP3S2, AP4E1, API5, AQR, ARF1,
ARHGAP1, ARHGEF37, ARL6IP4, ARMH3, ARPC3, ASF1A, ASF1B, ASIC1, ASS1P5, ATF3, ATF7-NPFF, ATF7IP, ATMIN, ATP13A4, ATP6V0C, ATP6V1B1-AS1, ATP6V1G2, ATP6V1G2-DDX39B, ATPAF1, AURKAIP1, AURKB, AZI2, B3GALT9, B3GAT3, B4GALT7,
BANF1, BANP, BBLNP1, BBS1, BCRP2, BECN1, BEND6, BHLHE40, BHLHE40-AS1, BLTP2, BMERB1, BMS1, BMS1P4, BMS1P4-AGAP5, BORCS6, BORCS8, BRAF, BRD2, BSCL2, BSDC1, BX284668.6, C10orf88, C11orf68, C12orf76, C17orf75,
C3orf38, C6orf141, C6orf62, C8G, C8orf33, C9orf163, CA11, CACNB3, CAPN9-AS1, CASD1, CASKIN2, CASP2, CBX5, CCAR2, CCDC106, CCDC12, CCDC57, CCDC69, CCDC88A, CCDC88B, CCDC90B, CCNB3, CCNC, CD160, CD63,
CD63-AS1, CDC123, CDC16, CDC42, CDCA7P1, CDK11A, CDK5RAP3, CEACAM21, CELF2-AS2, CENPP, CEP95, CFAP299, CFAP74, CFTR, CGGBP1, CHD2, CHFR, CHMP1A, CHMP2A, CHTOP, CIAO1, CLASP1, CLDN23, CLK1, CLK3,
CLTB, CNBD2, CNBP, CNEP1R1, CNOT6, COA6, COA6-AS1, COL25A1, COMMD2, COMT, COMTD1, COPS2, COPS3, COPS4, COPS7B, COQ10A, COQ4, CPNE7, CPSF1, CPSF4, CRKL, CROCCP2, CROCCP3, CSNK1A1, CSNK1A1P1,
CSTF2T, CSTPP1, CTNNA2, CTNNB1, CUEDC2, CUL4A, CWC25, CYP1B1-AS1, CYTH2, DAGLB, DCDC1, DCP1A, DDAH2, DDIT3, DDIT4, DDR1, DDX1, DDX18, DDX5, DDX51, DDX55, DENND1C, DGAT1, DGCR2, DGCR8,
DHRS13, DHTKD1, DHX33, DHX8, DIAPH1, DIAPH1-AS1, DMAP1, DMTN, DNAJB13, DNAJC2, DNAJC24, DNAJC25, DNAJC25-GNG10, DOK1, DPM2, DPY19L4, DRAP1, DRC2, DRC4, DRG2, DST, DSTYK, DTWD1, DTX2, DUS1L,
DUS2, E2F2, E2F6, EAF1, EDC4, EEF1A1P23, EEFSEC, EFCAB7, EI24, EIF1AD, EIF2B4, EIF2D, EIF3F, EIF4E2, EIF4G2, ELOA-AS1, ELOB, ELP1, EMC10, EMC4, EME2, ENPP3, ENSG00000064489, ENSG00000100101, ENSG00000111850,
ENSG00000124593, ENSG00000159216, ENSG00000186301, ENSG00000197182, ENSG00000198106, ENSG00000214886, ENSG00000215154, ENSG00000216621, ENSG00000219391, ENSG00000221753, ENSG00000223473, ENSG00000225053, ENSG00000225506, ENSG00000225969, ENSG00000226881, ENSG00000227775, ENSG00000228191, ENSG00000229421, ENSG00000229468, ENSG00000232879, ENSG00000233396, ENSG00000233529, ENSG00000234041, ENSG00000234064, ENSG00000234233,
ENSG00000234336, ENSG00000234565, ENSG00000235035, ENSG00000235819, ENSG00000235945, ENSG00000236538, ENSG00000236617, ENSG00000237540, ENSG00000238279, ENSG00000240052, ENSG00000240197, ENSG00000244036, ENSG00000244561, ENSG00000245958, ENSG00000246560, ENSG00000248139, ENSG00000248925, ENSG00000250166, ENSG00000251161, ENSG00000253429, ENSG00000253603, ENSG00000254483, ENSG00000254596, ENSG00000254732, ENSG00000254929,
ENSG00000255136, ENSG00000255162, ENSG00000255234, ENSG00000255508, ENSG00000255951, ENSG00000256966, ENSG00000258957, ENSG00000259251, ENSG00000259467, ENSG00000259522, ENSG00000259784, ENSG00000259827, ENSG00000259943, ENSG00000260213, ENSG00000260404, ENSG00000261332, ENSG00000262099, ENSG00000265883, ENSG00000267001, ENSG00000267185, ENSG00000267321, ENSG00000268784, ENSG00000268889, ENSG00000270682, ENSG00000271040,
ENSG00000271269, ENSG00000271361, ENSG00000271853, ENSG00000271900, ENSG00000272677, ENSG00000273674, ENSG00000273988, ENSG00000273997, ENSG00000274430, ENSG00000276784, ENSG00000277602, ENSG00000278050, ENSG00000278144, ENSG00000278883, ENSG00000278922, ENSG00000279095, ENSG00000279140, ENSG00000279220, ENSG00000279306, ENSG00000279524, ENSG00000279613, ENSG00000279631, ENSG00000279886, ENSG00000279901, ENSG00000280202,
ENSG00000280266, ENSG00000280671, ENSG00000283563, EP400, EPC1, EPC1-AS1, EPS15, ERI1, ERLIN2, ESCO1, ETV4, EVA1C, EXD2, EXD3, EXOC7, EXOSC2, EXOSC3, EXOSC4, FAAP20, FABP5P3, FAM222A, FAM227B, FAM228B, FASN, FAU,
FBXO2, FBXO22, FBXO28, FBXO34, FBXO34-AS1, FBXW2, FBXW5, FBXW8, FCHO2, FEM1A, FEM1B, FES, FMN2, FOS, FOXP1-AS1, FRA10AC1, FRG1, FRG1-DT, FRS3, FSCN1, FZD1, GABARAPL3, GAK, GALK2, GALNTL5,
GARIN5A, GART, GATC, GBA1, GDF15, GDI2, GDPD5, GEMIN4, GEMIN5, GEMIN7, GFM2, GGA3, GGCX, GHITM, GIT2, GLG1, GLT8D1, GLUD1P3, GNAI2, GNAZ, GNL3L, GOLGA3, GP6, GPR137, GRPEL2,
GSTCD, GTF2H4, GTF2IP12, GTF2IRD1P1, GTF3C3, GTF3C5, GTPBP3, GXYLT2, HAUS1, HCFC1, HCFC1R1, HEBP2, HECA, HELQ, HEMK1, HERC3, HES4, HINT3, HIPK1, HIPK1-AS1, HIRA, HMGA1, HMGB1, HMGXB3, HNRNPA1,
HNRNPD, HNRNPMP2, HOMER1, HPCAL1, HSD3B7, HTR5A, HUS1, HYCC2, IFRD2, IFT38, IFT56, IFTAP, IGF2BP2, IGHMBP2, IGLV1-47, IL16, ILDR1, ILF3, ILF3-DT, INO80B, INO80B-WBP1, INTS1, INTS12, INTS14, INTS5,
IPO4, ISG15, ISLR2, ITGB2, ITGB3BP, ITGB4, JARID2, JARID2-AS1, JHY, JMJD4, JOSD2, JPX, JRK, JSRP1, KAT8, KBTBD4, KCNH1, KCTD20, KCTD5, KDM3B, KEAP1, KIAA0586, KIAA1143, KIF15, KIF22,
KLHL17, KLHL20, KMT2B, KMT2C, KNL1, KNTC1, KPNB1, KPNB1-DT, KRR1, KRT18P45, LINC00581, LINC00853, LINC00929, LINC01144, LINC01149, LINC01235, LINC01287, LINC01347, LINC01485, LINC01547, LINC01898, LINC03011, LINC03146, LIPA, LIX1L-AS1,
LNC-LBCS, LNCARSR, LOC100507250, LOC101927377, LOC101928053, LOC105372430, LOC105374235, LOC107985792, LOC124900208, LOC124900525, LOC124902280, LOC124903956, LOC124904890, LOC127814295, LOXL3, LPGAT1, LPIN3, LRRC37A3, LRRC37A5P, LRWD1, LSM5, LTK, LY6G5C, LYN, MACC1-OT1,
MADCAM1, MAF1, MAFA, MAN2C1, MAP3K5, MAP4K5, MAPK8IP3, MARK4, MAZ, MB, MBD6, MBNL2, MBTPS2, MCAT, MCEE, MCM5, MED15, MED23, Metazoa_SRP, METTL15, METTL6, METTL9, MFSD11, MIR1205, MIR1538,
MIR3162, MIR3189, MIR3190, MIR3529, MIR3611, MIR3908, MIR3928, MIR4510, MIR4757, MIR4999, MIR548XHG, MIR6781, MITD1, MIX23, MKNK2, MKRN2, MKRN3, MLEC, MLST8, MMADHC, MORF4L1, MORF4L1P5, MPHOSPH10, MPLKIP, MRPL1,
MRPL16, MRPL20, MRPL21, MRPL24, MRPL30, MRPL39, MRPL40, MRPL49, MRPL55, MRPL58, MRPS18C, MRPS31, MRPS34, MT1X, MT2A, MTERF4, MTFMT, MTHFD2L, MTMR9, MTND1P14, MTND3P4, MTO1, MVK, N4BP3, NADK2,
NAPSA, NBEAL2, NCKAP1L, NCOA3, NDUFAF1, NDUFB10, NDUFB3, NDUFC2, NDUFC2-KCTD14, NDUFS3, NDUFS7, NEAT1, NELFB, NFAT5, NFE2, NFE2L2, NFKBIB, NFKBIL1, NIPBL, NKAP, NLE1, NME1, NME1-NME2, NOC4L, NOL12,
NOL6, NOL8, NOP16, NORAD, NOSIP, NOXA1, NPAS1, NPLOC4, NR1H2, NR1H3, NSA2, NSL1, NSUN4, NUCB1-AS1, NUDT5, NUDT8, NUF2, NUP107, NUP214, NUP54, NYAP1, OAZ1, ODAD3, OGT, OLFM2,
OPA1, OR1X1P, OR1X5P, OR5AQ1P, OR7A17, OSGIN1, OTUD7B, PAK1, PANK4, PARP1, PARP12, PCBP1-AS1, PCF11, PCID2, PCLAF, PCNP, PCYT1A, PDCD6, PDE2A, PDE2A-AS1, PDE4A, PDE6D, PEMT, PEX3, PFAS,
PFKM, PHACTR4, PHF8, PHKA2, PI4KA, PIGG, PIGL, PINK1, PLA2G15, PLA2G4C, PLAC9, PLEKHG4, PLEKHG5, PLEKHM3, PLK3, PLPBP, PMM1, POLR3B, PPARD, PPATP1, PPIA, PPIL2, PPM1F, PPP1R15A, PPP1R37,
PPP1R42, PPP6R1, PRAME, PRAME-AS, PRDX5, PRKCSH, PRPF18, PRRG2, PSCA, PSMC2, PSMD11, PSME3, PSMF1, PSMG3, PSMG3-AS1, PSTK, PTCD1, PTK2B, PTPRU, PVT1, PXT1, PYURF, QSER1, R3HCC1, RAB11B,
RAB18, RAB40C, RADIL, RAF1, RB1CC1, RBBP5, RBM28, RBM8A, RCOR3, REPS1, RERE, REV1, REXO4, RF02164, RFC1, RFC2, RFX1, RFXANK, RGS5, RIF1, RMP24, RN7SKP175, RN7SL344P, RNA5SP474, RND1,
RNF168, RNF185, RNF187, RNF216, RNF6, RNU4-62P, RNU4ATAC, RNU5F-1, RNU6-1340P, RNU6-166P, RNU6-386P, RNU6-85P, RNU6ATAC, RNU7-27P, RNVU1-14, RNVU1-15, RNVU1-27, RNVU1-34, RNVU1-6, RORA, RPL32P27, RPL36, RPL37, RPS18, RPS20,
RPS20P17, RPS7, RRN3P1, RRP15, RSBN1, RSPH14, RSPH3, RTEL1, RTEL1-TNFRSF6B, RTN4R, RTTN, SAE1, SAFB, SAFB2, SAR1B, SART1, SBDSP1, SCAND1, SCN3B, SCRIB, SDAD1, SDAD1P3, SDC4, SDHAF1, SDHAF3,
SEC13, SEC22B, SELENOH, SEMA3B, SENP1, SEPTIN5, SF3A3, SF3B6, SFTA2, SH2B1, SHARPIN, SHOC1, SHROOM1, SIRAL2, SIRT2, SIRT5, SLC20A2, SLC22A11, SLC24A1, SLC25A16, SLC27A5, SLC29A3, SLC30A1, SLC33A1, SLC35A3,
SLC37A3, SLC37A4, SLC39A13, SLC39A3, SLC44A1, SLFN12, SLX9, SMCR2, SMG7, SMG7-AS1, SMG8, SMIM19, SNAP25, SNAP29, SNAP47, SNHG32, SNORD48, SNORD54, SNRNP200, SNRPD1, SNX17, SNX18, SON, SP3, SP7,
SPAG8, SPAST, SPATA20, SPATA33, SPATS2L, SPCS1, SPEG, SPMIP10, SRF, SRRT, SRSF2, SRSF8CP, SSBP1, SSBP2, SSBP4, SSR4P1, SSU72, SSU72-AS1, ST13, ST7L, STMN3, STOML2, STX16, STX16-NPEPL1, STX18,
STX18-AS1, STX4, SUGCT, SUGT1P4-STRA6LP, SUGT1P4-STRA6LP-CCDC180, SUPT5H, SYCE2, TACO1, TAF1C, TAGAP-AS1, TAL1, TARS2, TATDN3, TBC1D13, TBC1D19, TBL3, TBX6, TCF12, TDP2, TEFM, TEX38, TFE3, TGFB1, THEM4, THOC6,
TIGD1, TIGD6, TIMM29, TIMM9, TIPE1, TLCD3B, TM2D3, TMC5-AS1, TMEM101, TMEM127, TMEM128, TMEM147, TMEM147-AS1, TMEM187, TMEM222, TMEM230, TMEM242, TMEM259, TMEM267, TMEM41A, TMEM63A, TMEM82, TMEM87B, TMEM98, TNPO3,
TNRC18, TOMM5, TOP3B, TOR1AIP1, TOR1B, TP53BP2, TPH2, TPI1P2, TPTEP1, TRA2B, TRADD, TRBV21-1, TRDMT1, TRGV7, TRIAP1, TRIM15, TRIM55, TRIP4, TRMT112, TRMT44, TRMT61B, TRMU, TRPC4AP, TRPM6, TRUB2,
TSEN54, TSLIG3B, TSLIG3C, TSPAN10, TSPYL1, TTC1, TTC4, TUFM, TUT1, TVP23B, TXN2, TXNRD2, TYK2, UBE2D3, UBE2H, UBE2V1P4, UBE2Z, UBTF, UNC13D, UQCC6, USB1, USP30, USPL1, UTP3, UTP4,
VARS1, VARS2, VCL, VPS13B, VPS13B-DT, VPS13C, VPS13D, VPS25, VPS28, VPS37B, VPS45, VPS51, VPS52, VPS9D1, VWA7, WDR11, WDR11-DT, WDR24, WDR31, WDR36, WDR45B, WEE2-AS1, WNT8A, XPNPEP3, XRCC2,
XTBD1, YAP1P1, YEATS2, YIPF2, YJU2, YTHDF2, YWHAE, Y_RNA, Z97653.1, Z98941.1, ZBED5, ZBED5-AS1, ZBTB21, ZBTB45, ZC3H3, ZC3H4, ZC3H6, ZC3HC1, ZCCHC8, ZCWPW2, ZDHHC4, ZER1, ZMIZ1, ZMIZ1-AS1, ZMPSTE24,
ZMYND8, ZNF165, ZNF180, ZNF185, ZNF205, ZNF213-AS1, ZNF276, ZNF280D, ZNF341, ZNF385A, ZNF391, ZNF408, ZNF490, ZNF554, ZNF561, ZNF561-AS1, ZNF580, ZNF581, ZNF593, ZNF675, ZNF721, ZNF74, ZNF746, ZNF76, ZNF768,
ZNF786, ZNF791, ZSCAN12, ZSCAN16-AS1, ZSCAN9
